# Diabetes, Autoimmune

Organism: Homo sapiens
Source: Enrichr library DisGeNET
Set type: genes associated with a disease
Resource: https://www.disgenet.org

Genes (110):
- ABCC8 (ATP binding cassette subfamily C member 8)
- AGER (advanced glycosylation end-product specific receptor)
- AIFM1 (apoptosis inducing factor mitochondria associated 1)
- ATN1 (atrophin 1)
- B2M (beta-2-microglobulin)
- BACH2 (BACH transcriptional regulator 2)
- BAX (BCL2 associated X, apoptosis regulator)
- BMPR2 (bone morphogenetic protein receptor type 2)
- C1QTNF6 (C1q and TNF related 6)
- CALCA (calcitonin related polypeptide alpha)
- CASP12 (caspase 12 (gene/pseudogene))
- CAT (catalase)
- CCL20 (C-C motif chemokine ligand 20)
- CD1D (CD1d molecule)
- CD274 (CD274 molecule)
- CD69 (CD69 molecule)
- CDR3 (Cerebellar degeneration-related autoantigen-3)
- CHRM2 (cholinergic receptor muscarinic 2)
- CLEC16A (C-type lectin domain containing 16A)
- CP (ceruloplasmin)
- CRP (C-reactive protein)
- CTLA4 (cytotoxic T-lymphocyte associated protein 4)
- CTSH (cathepsin H)
- CTSL (cathepsin L)
- DDIT3 (DNA damage inducible transcript 3)
- DDX27 (DEAD-box helicase 27)
- ECI2 (enoyl-CoA delta isomerase 2)
- EDNRA (endothelin receptor type A)
- ERBB3 (erb-b2 receptor tyrosine kinase 3)
- FCGR1A (Fc gamma receptor Ia)
- FCGRT (Fc gamma receptor and transporter)
- FGF21 (fibroblast growth factor 21)
- FOXP3 (forkhead box P3)
- G6PC2 (glucose-6-phosphatase catalytic subunit 2)
- GAD1 (glutamate decarboxylase 1)
- GAD2 (glutamate decarboxylase 2)
- GCG (glucagon)
- GCK (glucokinase)
- GLIS3 (GLIS family zinc finger 3)
- HLA-DQA1 (major histocompatibility complex, class II, DQ alpha 1)
- HLA-DQB1 (major histocompatibility complex, class II, DQ beta 1)
- HLA-DRB1 (major histocompatibility complex, class II, DR beta 1)
- HNF1A (HNF1 homeobox A)
- HNF4A (hepatocyte nuclear factor 4 alpha)
- HP (haptoglobin)
- HSD11B2 (hydroxysteroid 11-beta dehydrogenase 2)
- HSPA14 (heat shock protein family A (Hsp70) member 14)
- ICAM1 (intercellular adhesion molecule 1)
- IDDM3 (insulin dependent diabetes mellitus 3)
- IDDM6 (insulin dependent diabetes mellitus 6)
- IDDM8 (insulin dependent diabetes mellitus 8)
- IFNA1 (interferon alpha 1)
- IFNA13 (interferon alpha 13)
- IFNG (interferon gamma)
- IGF1 (insulin like growth factor 1)
- IL10 (interleukin 10)
- IL17A (interleukin 17A)
- IL19 (interleukin 19)
- IL1A (interleukin 1 alpha)
- IL1B (interleukin 1 beta)
- IL2 (interleukin 2)
- IL20 (interleukin 20)
- IL27 (interleukin 27)
- IL2RA (interleukin 2 receptor subunit alpha)
- IL4 (interleukin 4)
- IL9 (interleukin 9)
- INS (insulin)
- ITPR3 (inositol 1,4,5-trisphosphate receptor type 3)
- KCNJ11 (potassium inwardly rectifying channel subfamily J member 11)
- KRT20 (keratin 20)
- LGALS3 (galectin 3)
- LOC105369230
- MAFD2 (major affective disorder 2)
- MICA (MHC class I polypeptide-related sequence A)
- MIR375 (microRNA 375)
- MS4A1 (membrane spanning 4-domains A1)
- NFKB1 (nuclear factor kappa B subunit 1)
- NGF (nerve growth factor)
- NOS1 (nitric oxide synthase 1)
- NOS3 (nitric oxide synthase 3)
- NR4A3 (nuclear receptor subfamily 4 group A member 3)
- NTRK1 (neurotrophic receptor tyrosine kinase 1)
- OAS1 (2'-5'-oligoadenylate synthetase 1)
- PAX4 (paired box 4)
- PRF1 (perforin 1)
- PRKCQ (protein kinase C theta)
- PTPN22 (protein tyrosine phosphatase non-receptor type 22)
- RBM45 (RNA binding motif protein 45)
- SERPINA1 (serpin family A member 1)
- SH2B3 (SH2B adaptor protein 3)
- SLC11A1 (solute carrier family 11 member 1)
- SLC29A3 (solute carrier family 29 member 3)
- SLC30A10 (solute carrier family 30 member 10)
- SLC30A8 (solute carrier family 30 member 8)
- SLC3A2 (solute carrier family 3 member 2)
- SLC7A5 (solute carrier family 7 member 5)
- SOX13 (SRY-box transcription factor 13)
- STAT3 (signal transducer and activator of transcription 3)
- STAT4 (signal transducer and activator of transcription 4)
- SUMO4 (small ubiquitin like modifier 4)
- TCF7L2 (transcription factor 7 like 2)
- TLR2 (toll like receptor 2)
- TNF (tumor necrosis factor)
- TNFRSF1A (TNF receptor superfamily member 1A)
- TNFRSF9 (TNF receptor superfamily member 9)
- TPO (thyroid peroxidase)
- TRBV20OR9-2 (T cell receptor beta variable 20/OR9-2 (non-functional))
- USP18 (ubiquitin specific peptidase 18)
- VTCN1 (V-set domain containing T cell activation inhibitor 1)
- WFS1 (wolframin ER transmembrane glycoprotein)
